Organism: Mus musculus
Source: Mouse Genome Informatics, Mammalian Phenotype annotations of single-gene genotypes

Genes whose perturbation gives this phenotype (1):
- Hectd1 (HECT domain E3 ubiquitin protein ligase 1): Hectd1<opm>/Hectd1<opm> PMID:17442300; Hectd1<Gt(XC266)Byg>/Hectd1<Gt(XC266)Byg> PMID:17442300

Phenotype: absent exoccipital bone
absence of the bone or region on the lateral sides of the great foremen of the skull, which often forms a part of the occipital in the adult, but is usually distinct in the young
Identifier: MP:0030028
Parent terms: is a abnormal exoccipital bone morphology
